ICD10:G31
Homo sapiens, DISEASES (Jensen lab), knowledge channel; confidence from 1 to 5

Genes annotated directly (4):
- MRPL39 (mitochondrial ribosomal protein L39): confidence 4, UniProtKB-KW
- SNCA (synuclein alpha): confidence 4, AmyCo | confidence 5, MedlinePlus
- APP (amyloid beta precursor protein): confidence 4, AmyCo
- MAPT (microtubule associated protein tau): confidence 4, AmyCo | confidence 5, MedlinePlus

Genes annotated directly: confidence 5, MedlinePlus | confidence 4, UniProtKB-KW (19):
TACO1 MT-ND6 MT-ATP6 NDUFAF5 COXFA4 MT-ND5 PDHA1 LRPPRC MT-ND3 NDUFV1 SDHA NDUFS7 POLG COX10 MT-ND2 NARS2 SCO2 SURF1 COX15

Genes annotated directly: confidence 5, MedlinePlus (62):
- AIFM1 (apoptosis inducing factor mitochondria associated 1)
- APOE (apolipoprotein E)
- BCS1L (BCS1 ubiquinol-cytochrome c reductase complex chaperone)
- BTD (biotinidase)
- CHMP2B (charged multivesicular body protein 2B)
- DLAT (dihydrolipoamide S-acetyltransferase)
- DLD (dihydrolipoamide dehydrogenase)
- EARS2 (glutamyl-tRNA synthetase 2, mitochondrial)
- ECHS1 (enoyl-CoA hydratase, short chain 1)
- ETHE1 (ETHE1 persulfide dioxygenase)
- FARS2 (phenylalanyl-tRNA synthetase 2, mitochondrial)
- FBXL4 (F-box and leucine rich repeat protein 4)
- FOXRED1 (FAD dependent oxidoreductase domain containing 1)
- GBA1 (glucosylceramidase beta 1)
- GFM1 (G elongation factor mitochondrial 1)
- GFM2 (GTP dependent ribosome recycling factor mitochondrial GFM2)
- GRN (granulin precursor)
- GTPBP3 (GTP binding protein 3, mitochondrial)
- HIBCH (3-hydroxyisobutyryl-CoA hydrolase)
- IARS2 (isoleucyl-tRNA synthetase 2, mitochondrial)
- LIAS (lipoic acid synthetase)
- LIPT1 (lipoyltransferase 1)
- MT-CO3 (mitochondrially encoded cytochrome c oxidase III)
- MT-ND1 (mitochondrially encoded NADH dehydrogenase 1)
- MT-ND4 (mitochondrially encoded NADH dehydrogenase 4)
- MT-TI (mitochondrially encoded tRNA isoleucine)
- MT-TK (mitochondrially encoded tRNA lysine)
- MT-TL1 (mitochondrially encoded tRNA leucine 1 (UUA/G))
- MT-TV (mitochondrially encoded tRNA valine)
- MT-TW (mitochondrially encoded tRNA tryptophan)
- MTFMT (mitochondrial methionyl-tRNA formyltransferase)
- NDUFA1 (NADH:ubiquinone oxidoreductase subunit A1)
- NDUFA10 (NADH:ubiquinone oxidoreductase subunit A10)
- NDUFA11 (NADH:ubiquinone oxidoreductase subunit A11)
- NDUFA12 (NADH:ubiquinone oxidoreductase subunit A12)
- NDUFA2 (NADH:ubiquinone oxidoreductase subunit A2)
- NDUFA9 (NADH:ubiquinone oxidoreductase subunit A9)
- NDUFAF2 (NADH:ubiquinone oxidoreductase complex assembly factor 2)
- NDUFAF6 (NADH:ubiquinone oxidoreductase complex assembly factor 6)
- NDUFS1 (NADH:ubiquinone oxidoreductase core subunit S1)
- NDUFS2 (NADH:ubiquinone oxidoreductase core subunit S2)
- NDUFS3 (NADH:ubiquinone oxidoreductase core subunit S3)
- NDUFS4 (NADH:ubiquinone oxidoreductase subunit S4)
- NDUFS8 (NADH:ubiquinone oxidoreductase core subunit S8)
- NDUFV2 (NADH:ubiquinone oxidoreductase core subunit V2)
- PDHB (pyruvate dehydrogenase E1 subunit beta)
- PDHX (pyruvate dehydrogenase complex component X)
- PDSS2 (decaprenyl diphosphate synthase subunit 2)
- PET100 (PET100 cytochrome c oxidase chaperone)
- PNPT1 (polyribonucleotide nucleotidyltransferase 1)
- SDHAF1 (succinate dehydrogenase complex assembly factor 1)
- SERAC1 (serine active site containing 1)
- SLC19A3 (solute carrier family 19 member 3)
- SLC25A19 (solute carrier family 25 member 19)
- SNCB (synuclein beta)
- SUCLA2 (succinate-CoA ligase ADP-forming subunit beta)
- SUCLG1 (succinate-CoA ligase GDP/ADP-forming subunit alpha)
- TPK1 (thiamin pyrophosphokinase 1)
- TRMU (tRNA mitochondrial 2-thiouridylase)
- TSFM (Ts translation elongation factor, mitochondrial)
- TTC19 (tetratricopeptide repeat domain 19)
- UQCRQ (ubiquinol-cytochrome c reductase complex III subunit VII)
